SDF4
Homo sapiens, miEAA, NPInter mature

microRNAs (8):
- hsa-miR-134-5p
- hsa-miR-3118
- hsa-miR-3136-5p
- hsa-miR-378a-5p
- hsa-miR-452-3p
- hsa-miR-564
- hsa-miR-876-3p
- hsa-miR-92a-2-5p
